Set: Hyperbilirubinemia
Species: Homo sapiens
Database: Enrichr library GeDiPNet 2023
Set type: genes associated with a disease
Resource: http://gedipnet.bicnirrh.res.in/

Genes (45):
- KIF23 (kinesin family member 23)
- POMC (proopiomelanocortin)
- HK1 (hexokinase 1)
- KCNN4 (potassium calcium-activated channel subfamily N member 4)
- G6PD (glucose-6-phosphate dehydrogenase)
- EPB42 (erythrocyte membrane protein band 4.2)
- KLF1 (KLF transcription factor 1)
- CASK (calcium/calmodulin dependent serine protein kinase)
- GYPC (glycophorin C (Gerbich blood group))
- SPTA1 (spectrin alpha, erythrocytic 1)
- RHAG (Rh associated glycoprotein)
- IKBKB (inhibitor of nuclear factor kappa B kinase subunit beta)
- CSF3 (colony stimulating factor 3)
- DGUOK (deoxyguanosine kinase)
- TNF (tumor necrosis factor)
- AMACR (alpha-methylacyl-CoA racemase)
- NCOR1 (nuclear receptor corepressor 1)
- LBR (lamin B receptor)
- PKLR (pyruvate kinase L/R)
- AKR1D1 (aldo-keto reductase family 1 member D1)
- EPB41 (erythrocyte membrane protein band 4.1)
- HBB (hemoglobin subunit beta)
- PEX19 (peroxisomal biogenesis factor 19)
- SLC30A10 (solute carrier family 30 member 10)
- IGF1 (insulin like growth factor 1)
- HSD3B7 (hydroxy-delta-5-steroid dehydrogenase, 3 beta- and steroid delta-isomerase 7)
- ALDOB (aldolase, fructose-bisphosphate B)
- FBP1 (fructose-bisphosphatase 1)
- COG6 (component of oligomeric golgi complex 6)
- WDR35 (WD repeat domain 35)
- RFX6 (regulatory factor X6)
- OSTM1 (osteoclastogenesis associated transmembrane protein 1)
- ADK (adenosine kinase)
- PGK1 (phosphoglycerate kinase 1)
- SPTB (spectrin beta, erythrocytic)
- TRMU (tRNA mitochondrial 2-thiouridylase)
- ABCC2 (ATP binding cassette subfamily C member 2)
- UBE2A (ubiquitin conjugating enzyme E2 A)
- FH (fumarate hydratase)
- SLC25A13 (solute carrier family 25 member 13)
- ANK1 (ankyrin 1)
- UGT1A1 (UDP glucuronosyltransferase family 1 member A1)
- PAX8 (paired box 8)
- SLC4A1 (solute carrier family 4 member 1 (Diego blood group))
- GPX1 (glutathione peroxidase 1)
